PMC3365055-pone.0037880.s010.xls-down Invasive annot-Unnamed 2
Homo sapiens, Enrichr library Rummagene signatures

Study: PMC3365055
Set type: gene sets mined from supplementary tables of open-access papers
Resource: https://rummagene.com/

Labelled down (46):
ABCC3, ADGRG1, ALX1, AXL, BGN, CAPN3, CCN1, CCN2, CDH13, CITED1, CLCN7, COL5A1, CRISPLD2, DCT, DSE, ELL2, FBN1, FGF2, GALNT3, GMPR, GPR143, ITPKB, LOX, LZTS1, MBP,
MICAL2, MLANA, MREG, NID2, NUAK1, PIR, PLXNC1, PODXL, PTX3, RENBP, S100A1, SERPINE1, SLC45A2, SOX10, STC2, TCF4, TFAP2A, TGFBI, TNFRSF11B, TNFRSF14, TPM2
